Organism: Homo sapiens
Source: miEAA, NPInter mature

microRNAs (10):
hsa-miR-942-5p, hsa-miR-22-3p, hsa-miR-4292, hsa-miR-331-3p, hsa-miR-199b-3p, hsa-miR-199a-3p, hsa-miR-146a-3p, hsa-miR-142-3p, hsa-miR-370-3p, hsa-miR-93-3p

microRNA set: SPDYE2
